microRNA set: Celiac disease
Species: Homo sapiens
Database: miEAA, MNDR precursor

microRNAs (7):
- hsa-mir-1290
- hsa-mir-192
- hsa-mir-194-1
- hsa-mir-31
- hsa-mir-551a
- hsa-mir-551b
- hsa-mir-638
